microRNA set: GO0048386 positive regulation of retinoic acid receptor signaling pathway
Species: Mus musculus
Database: miEAA, miRWalk GO mature

microRNAs (2):
mmu-miR-9-5p mmu-miR-30e-5p
